# HEC251

Organism: Homo sapiens
Source: Harmonizome dataset CCLE Cell Line Gene CNV Profiles
Set type: cell line
Association: gene-cell line associations by copy number variation of gene across cell lines
Measurement: copy number variation by microarray

cell line derived from endometrium (Cancer Cell Line Encyclopedia)

High copy number (311):
ENTREP2, MID1IP1, GIN1, PPIP5K2, NUDT12, MACIR, SLCO4C1, SLCO6A1, PAM, FER, TSLP, SLC25A46, LINC01023, EPB41L4A-AS2, EPB41L4A-AS1, SNORA13, NREP-AS1, STARD4, TMEM232, RAB9BP1, WDR36, EPB41L4A, LOC100289673, MAN2A1, PJA2,
APC, NREP, FBXL17, MIR514A1, STARD4-AS1, AGO2, MIR510, MIR509-2, MIR509-3, MIR509-1, MIR514B, MIR508, FMR1, MIR506, MIR507, FMR1-AS1, FMR1NB, CAMK4, MIR548I4, EFNA5, CSMD2, MIR2114, MAMLD1, KGD4, MIR514A2,
MIR514A3, SLC30A5, CENPH, CCNB1, PIK3R1, CCDC125, TAF9, RAD17, EOLA1-DT, IDS, EOLA2-DT, CDK7, CES5A, MTM1, ESPN, MIR4252, HES2, MTMR1, MARVELD2, EOLA1, MAGEA11, EOLA2, NOL9, PLEKHG5, TAS1R1,
TNFRSF25, ZBTB48, KLHL21, PHF13, THAP3, DNAJC11, HMGB3, CD99L2, MIR4330, TMEM185A, AFF2, TENT2, GPR153, HES3, ICMT, RNF207, RPL22, DDX11L10, CHD5, VMA21, GPR50, PRRG3, FATE1, CNGA2, MIR452,
MAGEA4, GABRE, CMYA5, BDP1, SNORA47, CRHBP, ZBED3, AGGF1, ZNF366, ENC1, MIR105-2, MIR105-1, MIR767, CCNQ, DUSP9, SLC6A8, PNCK, KCNAB2, MTX3, THBS4, JMY, HOMER1, MAGEA5P, ARRDC3, ARRDC3-AS1,
POLR3G, LYSMD3, MBLAC2, OTP, F2R, NCRUPAR, S100Z, F2RL2, TBCA, SCAMP1, LHFPL2, PMCHL2, MCCC2, SLF1, MIR4803, MAP1B, PTCD2, MRPS27, MIR4804, TNPO1, ZBED3-AS1, BTF3, FOXD1, MIR3660, NSA2,
GFM2, BGN, FAM81B, MAGEA12, MAGEA3, CSAG1, MAGEA6, CETN2, PNMA5, PNMA3, MIR9-2, MIR4280, CCNH, RASA1, TMEM161B-DT, POU5F2, SERINC5, TMEM161B, GPR150, RFESD, BHMT, BHMT2, MIR5003, CETN3, MAGEA10,
LOC100533997, POLK, WDR41, PDE8B, POC5, TMEM171, ZCCHC9, OPN1MW2, OPN1MW, F2RL1, ANKRD34B, MIR2277, FAM151B, ZFYVE16, ACOT12, CRSP8P, LOC644936, UTP15, ANKRA2, MAGEA8, ABCD1, BCAP31, SRPK3, IDH3G, PLXNB3,
SSR4, SNORD138, COX7C, NR2F1, GCNT4, FAM169A, TMEM174, LINC01554, GLRX, RHOBTB3, SPATA9, PDZD4, L1CAM, NR2F1-AS1, P2RY13, GABRQ, HCFC1, MIR3202-1, TMEM187, MIR3202-2, ATP2B3, IRAK1, MIR718, ERAP2, NAT8B,
NAA10, RENBP, NSDHL, CAST, ERAP1, PASD1, MIR9-2HG, ARSK, DMGDH, OPN1LW, TEX28, TKTL1, RIOK2, RASGRF2, AP3B1, LIX1, ARSB, MTRNR2L2, DHFR, SIAH2, CARTPT, SCARNA18, MIR3977, TMEM167A, XRCC4,
ELL2, AVPR2, GPR87, GPR171, P2RY14, HAUS7, MECP2, SKIC3, TMEM14EP, LNPEP, P2RY12, MBNL1-AS1, ARHGAP4, NPHP4, WWTR1-AS1, MAGEA1, ZNF275, ZFP92, MEF2C, PCSK1, TMLHE, GABRA3, MSH3, NBPF22P, RPS23,
LOC646903, PFN2, IGSF10, CLRN1, CLRN1-AS1, MIR5186, AADACL2, FCHO2, ERICH6, MIR583, ARHGEF28, HAPLN1, VCAN, ANKRD31, BRCC3, MTCP1, FUNDC2, CMC4, KIAA0825, TREX2, RAB39B, CLIC2, FAM3A, SNORA70, RPL10,
ZNF185, RNF13, RGMB-AS1, LINC02877, WWTR1, TM4SF4, AADACP1, EIF2A, SERP1, SPZ1, ATP6AP1L

Low copy number (150):
- FSHR (follicle stimulating hormone receptor)
- LYPLAL1-AS1 (LYPLAL1 antisense RNA 1)
- SIGLEC5 (sialic acid binding Ig like lectin 5)
- OTOP3 (otopetrin 3)
- CNTNAP3 (contactin associated protein family member 3)
- PKD1L3 (polycystin 1 like 3, transient receptor potential channel interacting)
- LAMC1 (laminin subunit gamma 1)
- CARHSP1 (calcium regulated heat stable protein 1)
- SLC25A18 (solute carrier family 25 member 18)
- CLIC4 (CLIC family member 4)
- HHATL (hedgehog acyltransferase like)
- GALNT14 (polypeptide N-acetylgalactosaminyltransferase 14)
- PSG9 (pregnancy specific beta-1-glycoprotein 9)
- DRC8 (dynein regulatory complex subunit 8)
- MICU3 (mitochondrial calcium uptake 3)
- RNU12 (RNA, U12 small nuclear)
- CYB5R3 (cytochrome b5 reductase 3)
- ATP5MGL (ATP synthase membrane subunit g like)
- A4GALT (alpha 1,4-galactosyltransferase (P1PK blood group))
- POLDIP3 (DNA polymerase delta interacting protein 3)
- MYO6 (myosin VI)
- PIEZO2 (piezo type mechanosensitive ion channel component 2)
- ARFGAP3 (ARF GTPase activating protein 3)
- TTLL1 (TTL family tubulin polyglutamylase complex subunit L1)
- PPP2R5E (protein phosphatase 2 regulatory subunit B'epsilon)
- TMF1 (TATA element modulatory factor 1)
- MCAT (malonyl-CoA-acyl carrier protein transacylase)
- BIK (BCL2 interacting killer)
- TSPO (translocator protein)
- PACSIN2 (protein kinase C and casein kinase substrate in neurons 2)
- PARVG (parvin gamma)
- PNPLA3 (patatin like domain 3, 1-acylglycerol-3-phosphate O-acyltransferase)
- TTLL12 (tubulin tyrosine ligase like 12)
- SERHL (serine hydrolase like (pseudogene))
- RRP7A (ribosomal RNA processing 7 homolog A)
- URAD (ureidoimidazoline (2-oxo-4-hydroxy-4-carboxy-5-) decarboxylase)
- CDX2 (caudal type homeobox 2)
- PDX1 (pancreatic and duodenal homeobox 1)
- EFCAB6-AS1 (EFCAB6 antisense RNA 1)
- SLC46A3 (solute carrier family 46 member 3)
- POMP (proteasome maturation protein)
- RTL6 (retrotransposon Gag like 6)
- SAMM50 (SAMM50 sorting and assembly machinery component)
- TRMU (tRNA mitochondrial 2-thiouridylase)
- TTC38 (tetratricopeptide repeat domain 38)
- GTSE1 (G2 and S-phase expressed 1)
- CDPF1 (cysteine rich DPF motif domain containing 1)
- GTSE1-DT (GTSE1 divergent transcript)
- PKDREJ (polycystin family receptor for egg jelly)
- PPARA (peroxisome proliferator activated receptor alpha)
- MTUS2-AS1 (MTUS2 antisense RNA 1)
- PAN3-AS1 (PAN3 antisense RNA 1)
- LINC00229 (long independently transcribed non-coding RNA 229)
- LINC00207 (long independently transcribed non-coding RNA 207)
- UPK3A (uroplakin 3A)
- NUP50-DT (NUP50 divergent transcript)
- MIR1249 (microRNA 1249)
- KIAA0930 (KIAA0930)
- MIR4762 (microRNA 4762)
- WNT7B (Wnt family member 7B)
- PRR34-AS1 (PRR34 antisense RNA 1)
- PRR34 (PRR34 long non-coding RNA)
- LOC730668 (dynein heavy chain -like pseudogene)
- LINC00899 (long independently transcribed non-coding RNA 899)
- MIRLET7A3 (microRNA let-7a-3)
- MIRLET7B (microRNA let-7b)
- MIR4763 (microRNA 4763)
- PIGN (phosphatidylinositol glycan anchor biosynthesis class N)
- PSG4 (pregnancy specific beta-1-glycoprotein 4)
- MPPED1 (metallophosphoesterase domain containing 1)
- EOGT (EGF domain specific O-linked N-acetylglucosamine transferase)
- MIR3619 (microRNA 3619)
- PNPLA5 (patatin like domain 5, triacylglycerol lipase)
- SMC1B (structural maintenance of chromosomes 1B)
- RIBC2 (RIB43A domain with coiled-coils 2)
- LOC284344 (uncharacterized LOC284344)
- ATP5F1EP2 (ATP synthase F1 subunit epsilon pseudogene 2)
- PARVB (parvin beta)
- PAN3 (poly(A) specific ribonuclease subunit PAN3)
- SULT4A1 (sulfotransferase family 4A member 1)
- RABL2B (RAB, member of RAS oncogene family like 2B)
- GOLGA6L1 (golgin A6 family like 1)
- MIRLET7BHG (MIRLET7B and MIRLET7A3 host gene)
- PSMG4 (proteasome assembly chaperone 4)
- NUP50 (nucleoporin 50)
- SHISAL1 (shisa like 1)
- CERK (ceramide kinase)
- NFAM1 (NFAT activating protein with ITAM motif 1)
- LINC00898 (long independently transcribed non-coding RNA 898)
- SIRAL2 (SIR2 antiphage like 2)
- ATXN10 (ataxin 10)
- PNPLA4 (patatin like domain 4, phospholipase and triacylglycerol lipase)
- RRP7BP (ribosomal RNA processing 7 homolog B, pseudogene)
- GRAMD4 (GRAM domain containing 4)
- ZNF826P (zinc finger protein 826, pseudogene)
- FLT3 (fms related receptor tyrosine kinase 3)
- IL1RAPL1 (interleukin 1 receptor accessory protein like 1)
- ARHGAP8 (Rho GTPase activating protein 8)
- FBLN1 (fibulin 1)
- CELSR1 (cadherin EGF LAG seven-pass G-type receptor 1)
- FLT1 (fms related receptor tyrosine kinase 1)
- SERHL2 (serine hydrolase like 2)
- EFCAB6 (EF-hand calcium binding domain 6)
- SCUBE1 (signal peptide, CUB domain and EGF like domain containing 1)
- MIR3201 (microRNA 3201)
- ACR (acrosin)
- GPATCH2 (G-patch domain containing 2)
- PHF21B (PHD finger protein 21B)
- SNRPN (small nuclear ribonucleoprotein polypeptide N)
- MAPK8IP2 (mitogen-activated protein kinase 8 interacting protein 2)
- LOC90834
- KLHDC7B (kelch domain containing 7B)
- SYCE3 (synaptonemal complex central element protein 3)
- SCO2 (synthesis of cytochrome C oxidase 2)
- MIR4535 (microRNA 4535)
- ARSA (arylsulfatase A)
- LRIG1 (leucine rich repeats and immunoglobulin like domains 1)
- IL17REL (interleukin 17 receptor E like)
- PIM3 (Pim-3 proto-oncogene, serine/threonine kinase)
- LOC284933
- THSD4 (thrombospondin type 1 domain containing 4)
- ZBED4 (zinc finger BED-type containing 4)
- TEAD1 (TEA domain transcription factor 1)
- TUBGCP6 (tubulin gamma complex component 6)
- BRD1 (bromodomain containing 1)
- LMF2 (lipase maturation factor 2)
- MIOX (myo-inositol oxygenase)
- NCAPH2 (non-SMC condensin II complex subunit H2)
- ALG12 (ALG12 alpha-1,6-mannosyltransferase)
- ADM2 (adrenomedullin 2)
- HDAC10 (histone deacetylase 10)
- MAPK12 (mitogen-activated protein kinase 12)
- CHKB-DT (CHKB divergent transcript)
- MOV10L1 (Mov10 like RNA helicase 1)
- RPL23AP82 (ribosomal protein L23a pseudogene 82)
- SHANK3 (SH3 and multiple ankyrin repeat domains 3)
- PANX2 (pannexin 2)
- TYMP (thymidine phosphorylase)
- MAPK11 (mitogen-activated protein kinase 11)
- PLXNB2 (plexin B2)
- PRR5 (proline rich 5)
- CHKB (choline kinase beta)
- MLC1 (modulator of VRAC current 1)
- SLC25A29 (solute carrier family 25 member 29)
- MIR345 (microRNA 345)
- SLC7A1 (solute carrier family 7 member 1)
- DENND6B (DENN domain containing 6B)
- YY1 (YY1 transcription factor)
- TRABD (TraB domain containing)
- SELENOO (selenoprotein O)
